Gene set: Glutamate-cysteine ligase deficiency ORPHA:33574
Species: Homo sapiens
Database: Enrichr library Orphanet Augmented 2021
Set type: genes associated with a disease
Resource: http://www.orphadata.org/

Genes (101):
- MAP7 (microtubule associated protein 7)
- MGST1 (microsomal glutathione S-transferase 1)
- GSTA2 (glutathione S-transferase alpha 2)
- SELENOI (selenoprotein I)
- AKR1C1 (aldo-keto reductase family 1 member C1)
- IL18 (interleukin 18)
- TMEM135 (transmembrane protein 135)
- UGT1A3 (UDP glucuronosyltransferase family 1 member A3)
- IBTK (inhibitor of Bruton tyrosine kinase)
- LARP4 (La ribonucleoprotein 4)
- PTGR1 (prostaglandin reductase 1)
- AKR1C3 (aldo-keto reductase family 1 member C3)
- TXNRD1 (thioredoxin reductase 1)
- MAP4K3 (mitogen-activated protein kinase kinase kinase kinase 3)
- SLC41A2 (solute carrier family 41 member 2)
- SRD5A2 (steroid 5 alpha-reductase 2)
- ABCG2 (ATP binding cassette subfamily G member 2 (JR blood group))
- CYP2C18 (cytochrome P450 family 2 subfamily C member 18)
- SLC11A2 (solute carrier family 11 member 2)
- IRF6 (interferon regulatory factor 6)
- CDH1 (cadherin 1)
- CYP4F11 (cytochrome P450 family 4 subfamily F member 11)
- PON3 (paraoxonase 3)
- LAD1 (ladinin 1)
- CBLC (Cbl proto-oncogene C)
- LNX2 (ligand of numb-protein X 2)
- AC005336
- AKR1C2 (aldo-keto reductase family 1 member C2)
- CD2AP (CD2 associated protein)
- AADACP1 (arylacetamide deacetylase pseudogene 1)
- CFB (complement factor B)
- GCLC (glutamate-cysteine ligase catalytic subunit)
- KLHDC7A (kelch domain containing 7A)
- KRT4 (keratin 4)
- ESRP2 (epithelial splicing regulatory protein 2)
- CLDN1 (claudin 1)
- EHF (ETS homologous factor)
- FTLP14 (ferritin light chain pseudogene 14)
- EFR3A (EFR3 homolog A)
- GCLM (glutamate-cysteine ligase modifier subunit)
- MIA2 (MIA SH3 domain ER export factor 2)
- PEX13 (peroxisomal biogenesis factor 13)
- TWF1 (twinfilin actin binding protein 1)
- UGT1A6 (UDP glucuronosyltransferase family 1 member A6)
- ERMP1 (endoplasmic reticulum metallopeptidase 1)
- ALDH3A1 (aldehyde dehydrogenase 3 family member A1)
- EHHADH (enoyl-CoA hydratase and 3-hydroxyacyl CoA dehydrogenase)
- SLC25A13 (solute carrier family 25 member 13)
- MAT1A (methionine adenosyltransferase 1A)
- FRRS1 (ferric chelate reductase 1)
- FAM110C (family with sequence similarity 110 member C)
- HSD17B4 (hydroxysteroid 17-beta dehydrogenase 4)
- GOLT1A (golgi transport 1A)
- SLC31A1 (solute carrier family 31 member 1)
- SLCO1B3 (solute carrier organic anion transporter family member 1B3)
- MYO5B (myosin VB)
- EPCAM (epithelial cell adhesion molecule)
- SACK1H (scaffolding CK1 anchoring protein H)
- IDH1 (isocitrate dehydrogenase (NADP(+)) 1)
- SPAG1 (sperm associated antigen 1)
- BTC (betacellulin)
- MAL2 (mal, T cell differentiation protein 2)
- ATP13A3 (ATPase 13A3)
- ARFGEF2 (ARF guanine nucleotide exchange factor 2)
- SOWAHB (sosondowah ankyrin repeat domain family member B)
- UGT1A4 (UDP glucuronosyltransferase family 1 member A4)
- ATL2 (atlastin GTPase 2)
- HECTD1 (HECT domain E3 ubiquitin protein ligase 1)
- TFCP2L1 (transcription factor CP2 like 1)
- DDI2 (DDI proteasomal shuttling factor 2)
- PIR (pirin)
- MET (MET proto-oncogene, receptor tyrosine kinase)
- GSR (glutathione-disulfide reductase)
- GPX2 (glutathione peroxidase 2)
- KPNA7 (karyopherin subunit alpha 7)
- RBM47 (RNA binding motif protein 47)
- AKR1B10 (aldo-keto reductase family 1 member B10)
- S100A14 (S100 calcium binding protein A14)
- ALDH3A2 (aldehyde dehydrogenase 3 family member A2)
- CCDC47 (coiled-coil domain containing 47)
- AADAC (arylacetamide deacetylase)
- UGT1A2P (UDP glucuronosyltransferase family 1 member A2, pseudogene)
- AGR2 (anterior gradient 2, protein disulphide isomerase family member)
- GJB2 (gap junction protein beta 2)
- FOXA1 (forkhead box A1)
- B3GNT3 (UDP-GlcNAc:betaGal beta-1,3-N-acetylglucosaminyltransferase 3)
- ELF3 (E74 like ETS transcription factor 3)
- ABCD3 (ATP binding cassette subfamily D member 3)
- CDS1 (CDP-diacylglycerol synthase 1)
- SLC30A1 (solute carrier family 30 member 1)
- PLS1 (plastin 1)
- TM9SF3 (transmembrane 9 superfamily member 3)
- SLC27A2 (solute carrier family 27 member 2)
- MAOA (monoamine oxidase A)
- CLDN23 (claudin 23)
- RNF128 (ring finger protein 128)
- ABCC2 (ATP binding cassette subfamily C member 2)
- HACD2 (3-hydroxyacyl-CoA dehydratase 2)
- FZD5 (frizzled class receptor 5)
- CP (ceruloplasmin)
- DNAJB3P (DnaJ heat shock protein family (Hsp40) member B3, pseudogene)
